# ACAA2

Organism: Homo sapiens
Source: Harmonizome dataset Pathway Commons Protein-Protein Interactions
Set type: interacting protein
Association: protein-protein associations from low-throughput or high-throughput protein-protein interaction data
Measurement: association by data aggregation

acetyl-CoA acyltransferase 2. The encoded protein catalyzes the last step of the mitochondrial fatty acid beta-oxidation spiral. Unlike most mitochondrial matrix proteins, it contains a non-cleavable amino-terminal targeting signal. [provided by RefSeq, Jul 2008] (NCBI Entrez Gene Database, 10449)

Genes (25):
- ACAT1 (acetyl-CoA acetyltransferase 1)
- ACO2 (aconitase 2)
- APP (amyloid beta precursor protein)
- H2AZ1 (H2A.Z variant histone 1)
- HNF4A (hepatocyte nuclear factor 4 alpha)
- LAMTOR5 (late endosomal/lysosomal adaptor, MAPK and MTOR activator 5)
- P4HB (prolyl 4-hydroxylase subunit beta)
- PFN1 (profilin 1)
- PRDX1 (peroxiredoxin 1)
- RTN4 (reticulon 4)
- SCP2 (sterol carrier protein 2)
- SF3B4 (splicing factor 3b subunit 4)
- SGTA (small glutamine rich tetratricopeptide repeat co-chaperone alpha)
- SUMO2 (small ubiquitin like modifier 2)
- TAX1BP3 (Tax1 binding protein 3)
- TERT (telomerase reverse transcriptase)
- TIAL1 (TIA1 cytotoxic granule associated RNA binding protein like 1)
- TMEM65 (transmembrane protein 65)
- TOMM40 (translocase of outer mitochondrial membrane 40)
- TP53BP1 (tumor protein p53 binding protein 1)
- UBC (ubiquitin C)
- VAMP2 (vesicle associated membrane protein 2)
- VDAC1 (voltage dependent anion channel 1)
- VDAC2 (voltage dependent anion channel 2)
- ZFR (zinc finger RNA binding protein)

Link: http://www.ncbi.nlm.nih.gov/gene/10449
